# toxicity

Organism: Homo sapiens
Source: Harmonizome dataset Phosphosite Textmining Biological Term Annotations
Set type: biological term
Association: protein-biological term associations by occurrence of biological term in abstracts of publications describing phosphosite on protein
Measurement: association by text-mining

Genes (174):
BIRC5, EEF2, GSK3B, STAT3, CDKN1B, AKT1, MDM4, CACNA1B, LRRK2, PPP2CA, CDK1, PDHA1, SMC1A, PPP1R1B, TRPV1, CDKN1A, MCL1, SYN1, KDR, MYH9, CDK2, F3, CRKL, AQP2, KIR2DL1,
FCRL6, EGFR, STAT5B, SRC, XRCC1, RPS6, ABL2, ATXN1, DYRK2, MKNK1, LYN, GJA1, PFN1, EIF4G1, NOS3, AR, MAPK9, E2F1, ARFIP2, HTT, TIGIT, ITGB4, PDPK1, PRKCG, MAPT,
GYS1, DAPK1, ATG5, APP, CEBPB, CRYAB, INSR, EEF2K, CTTN, DDX5, RET, WWOX, TACC3, CHEK2, ATP1A1, UGT2B7, AKT2, STAT1, NBN, EIF4E, MYC, PTK2, TFAP2A, RPS3, GORASP2,
PAG1, FRK, BCL2, SHC1, RPS6KA1, FOXO1, ZAP70, CYP2E1, CAMK2B, HSPB6, MTOR, BRCA1, STMN1, ABCC1, FOXO3, MAPKAPK2, CAMK4, PRKCB, CHEK1, JUN, NTRK2, RELA, EIF2S1, GSK3A, BCR,
RB1, SYK, FANCA, NFKB1, TP53, H2BC3, MAPK1, DPYSL2, NEFL, EIF4EBP1, NPHS1, PDGFRB, BCL2L1, RAD17, SNRNP70, MDM2, HDAC6, HSPB1, NFKBIA, KLRF1, MAPK8, MAOA, CREB1, CRYAA, AKT1S1,
STAT5A, CDC25C, AURKA, GRIA1, TWIST1, PRKDC, ATM, PRKAA2, GRIN1, SGK1, H3C1, RAF1, KRT8, KIR3DL1, DCK, ICAM1, H2AX, NTRK1, PRDX1, LCK, PRKCD, BCL2L11, HSF1, TOP2A, MAPK3,
CAMK2A, ALDH1L1, BAK1, RPS6KB1, CCND3, IRS1, TARDBP, ELK1, BLM, PXN, L1CAM, PTPN1, ERBB3, MAPK14, AURKB, XRCC6, SNCA, PRKAA1, ACACA, ZFP36, ITGB3BP, PLA2G4A, MEF2D, BAD
